# establishment or maintenance of microtubule cytoskeleton polarity (GO:0030951)

Organism: Drosophila melanogaster
Source: FlyEnrichr library GO Biological Process GeneRIF Predicted zscore
Set type: genes predicted for the term from their co-expression with genes already linked to it

Genes (44):
AGO1, brat, chn, CtBP, DCP2, Delta, dlp, EcR, ed, emc, Eph, ewg, fz, fz2, grh, Gug, gukh, Inx2, jing, mirr, N, noc, numb, Pc, PlexB,
pon, Psi, pyd, RhoGAPp190, rump, S, sdk, seq, shg, stau, Sxl, TBPH, ths, Tnks, trn, Utx, wde, Wnt5, zld
